Organism: Mus musculus
Source: Mouse Genome Informatics, Mammalian Phenotype annotations of single-gene genotypes

Genes whose perturbation gives this phenotype (2):
- Stat5b (signal transducer and activator of transcription 5B): Stat5b<tm1Hwd>/Stat5b<tm1Hwd> PMID:9207075
- Ar (androgen receptor): Ar<tm4(AR)Dmr>/Y PMID:16400023

Phenotype: decreased urine major urinary protein level
reduced amount in the urine of a family of alpha2-microglobulin-related liver secretory proteins that comprise a major protein component of mouse urine
Identifier: MP:0011532
Synonyms: decreased urine MUP level
Parent terms: is a decreased urine protein level
